Organism: Danio rerio
Source: Alliance of Genome Resources disease annotations
Evidence codes: IEA electronic annotation

Associated genes (4):
- kdm5c (lysine demethylase 5C): implicated via orthology, IEA based on KDM5C (Hsa), Kdm5c (Mmu)
- kdm5ba (lysine demethylase 5Ba): implicated via orthology, IEA based on Kdm5 (Dme)
- kdm5bb (lysine demethylase 5Bb): implicated via orthology, IEA based on Kdm5 (Dme)
- kdm5a (lysine demethylase 5A): implicated via orthology, IEA based on Kdm5 (Dme)

Disease: syndromic X-linked intellectual disability Claes-Jensen type
A syndromic X-linked intellectual disability characterized by severe intellectual deficit associated with variable clinical manifestations including spasticity, cryptorchidism, maxillary hypoplasia, alopecia areata, epilepsy, short stature, impaired speech and behavioral problems that has material basis in mutation in the KDM5C gene on chromosome Xp11.
Identifier: DOID:0060809
Synonyms: KDM5C-related condition; KDM5C-related disorder; MRXS16; MRXSCJ; MRXSJ; syndromic X-linked intellectual developmental disorder 16
Parent terms: is a syndromic X-linked intellectual disability; is a X-linked recessive disease
